GO term: multivesicular body membrane
Species: Rattus norvegicus
Database: Gene Ontology annotations
Description: The lipid bilayer surrounding a multivesicular body.
Identifier: GO:0032585
Synonyms: multivesicular endosome membrane; MVB membrane; MVE membrane
Parent terms: is a late endosome membrane; part of multivesicular body
Aspect: cellular component
Evidence codes: IEA electronic annotation; ISO sequence orthology; ISS sequence or structural similarity

Genes annotated directly: located in, ISO (8):
- Chmp1b (charged multivesicular body protein 1B)
- Chmp2a (charged multivesicular body protein 2A)
- Chmp2b (charged multivesicular body protein 2B)
- Chmp4b (charged multivesicular body protein 4B)
- Chmp4c (charged multivesicular body protein 4C)
- Rab27a (RAB27A, member RAS oncogene family)
- Tmem9 (transmembrane protein 9)
- Ube2m (ubiquitin-conjugating enzyme E2M)

Genes annotated directly: located in, IEA; ISO (7):
- Chmp1a (charged multivesicular body protein 1A)
- Chmp5 (charged multivesicular body protein 5)
- Rab27b (RAB27B, member RAS oncogene family)
- Chmp7 (charged multivesicular body protein 7)
- Chmp3 (charged multivesicular body protein 3)
- Pmel (premelanosome protein)
- Chmp6 (charged multivesicular body protein 6)

Genes annotated directly: located in, IEA (6):
Abca3 Atp13a2 Gimap5 Hgs Nsg1 Sorl1

Genes annotated directly: located in, ISS; IEA; ISO (5):
- Nsg2 (neuronal vesicle trafficking associated 2)
- Abcb6 (ATP binding cassette subfamily B member 6)
- Cd63 (Cd63 molecule)
- Slc9a8 (solute carrier family 9 member A8)
- Laptm4b (lysosomal protein transmembrane 4 beta)
